microRNA set: CLN6
Species: Homo sapiens
Database: miEAA, miRTarBase mature

microRNAs (9):
- hsa-miR-320a-3p
- hsa-miR-5092
- hsa-miR-300
- hsa-miR-324-5p
- hsa-miR-8485
- hsa-miR-615-3p
- hsa-miR-192-5p
- hsa-miR-215-5p
- hsa-miR-381-3p
